GO term: ubiquinone biosynthetic process
Species: Danio rerio
Database: Gene Ontology annotations
Description: The chemical reactions and pathways resulting in the formation of ubiquinone, a lipid-soluble electron-transporting coenzyme.
Identifier: GO:0006744
Synonyms: coenzyme Q biosynthesis; coenzyme Q biosynthetic process; ubiquinone anabolism; ubiquinone biosynthesis; ubiquinone formation; ubiquinone synthesis
Parent terms: is a ubiquinone metabolic process; is a quinone biosynthetic process
Aspect: biological process
Evidence codes: IBA biological aspect of ancestor; IEA electronic annotation; IMP mutant phenotype; ISS sequence or structural similarity

Genes annotated directly (9):
- coq4 (coenzyme Q4 homolog (S. cerevisiae)): involved in, IEA; ISS; IBA
- coq5 (coenzyme Q5, methyltransferase): involved in, ISS; IBA; IEA
- coq6 (coenzyme Q6 monooxygenase): involved in, IEA; ISS; IBA
- coq8aa (coenzyme Q8A, genome duplicate a): involved in, ISS; IBA; IEA
- coq8ab (coenzyme Q8A, genome duplicate b): involved in, IBA
- coq8b (coenzyme Q8B): involved in, ISS; IBA; IEA
- fdx2 (ferredoxin 2): acts upstream of positive effect, ISS
- ndufa9a (NADH:ubiquinone oxidoreductase subunit A9a): involved in, IBA
- ubiad1 (UbiA prenyltransferase domain containing 1): acts upstream of or within, IMP PMID:23374346; IMP PMID:24177291 | involved in, IMP PMID:23374346; IEA
